Organism: Homo sapiens
Source: miEAA, KEGG mature (part 2 of 2)

microRNAs, continued:
hsa-miR-513b-5p, hsa-miR-5688, hsa-miR-1255a, hsa-miR-194-5p, hsa-miR-877-3p, hsa-miR-30e-3p, hsa-miR-5588-5p, hsa-miR-433-5p, hsa-miR-8067, hsa-miR-3941, hsa-miR-6716-5p, hsa-miR-1915-3p, hsa-miR-410-3p, hsa-miR-219a-1-3p, hsa-miR-224-5p, hsa-miR-6505-5p, hsa-miR-4745-5p, hsa-miR-544a, hsa-miR-1297, hsa-miR-6511a-3p, hsa-miR-5591-3p, hsa-miR-494-5p, hsa-miR-548at-5p, hsa-miR-6845-5p, hsa-miR-4736,
hsa-miR-7856-5p, hsa-miR-451a, hsa-miR-6511b-3p, hsa-miR-4464, hsa-miR-20b-3p, hsa-miR-6726-5p, hsa-miR-5088-5p, hsa-miR-6761-5p, hsa-miR-3908, hsa-miR-6830-5p, hsa-miR-1179, hsa-miR-6842-5p, hsa-miR-5680, hsa-miR-656-3p, hsa-miR-6766-3p, hsa-miR-4747-3p, hsa-miR-4778-5p, hsa-miR-3648, hsa-miR-373-3p, hsa-miR-506-5p, hsa-miR-491-3p, hsa-miR-499b-3p, hsa-miR-548f-5p, hsa-miR-5696, hsa-miR-296-3p,
hsa-miR-6836-5p, hsa-miR-95-5p, hsa-miR-6780b-5p, hsa-miR-8053, hsa-miR-4286, hsa-miR-515-3p, hsa-miR-4520-2-3p, hsa-miR-548ba, hsa-miR-5010-3p, hsa-miR-3118, hsa-miR-1285-3p, hsa-miR-520f-3p, hsa-miR-937-5p, hsa-miR-152-3p, hsa-miR-4663, hsa-miR-5587-3p, hsa-miR-4725-5p, hsa-miR-148b-3p, hsa-miR-3145-5p, hsa-miR-6849-3p, hsa-miR-4315, hsa-miR-525-5p, hsa-miR-4802-3p, hsa-miR-421, hsa-miR-374b-3p,
hsa-miR-4260, hsa-miR-3621, hsa-miR-6867-5p, hsa-miR-6832-3p, hsa-miR-3680-3p, hsa-miR-138-1-3p, hsa-miR-4723-5p, hsa-miR-2116-5p, hsa-miR-192-3p, hsa-miR-216a-5p, hsa-miR-3188, hsa-miR-5581-5p, hsa-miR-522-5p, hsa-miR-6862-5p, hsa-miR-16-2-3p, hsa-miR-5000-3p, hsa-miR-7156-5p, hsa-miR-1296-3p, hsa-miR-6871-5p, hsa-miR-6808-3p, hsa-miR-4793-5p, hsa-miR-4481, hsa-miR-6829-3p, hsa-miR-449b-5p, hsa-miR-668-3p,
hsa-miR-6759-5p, hsa-miR-5091, hsa-miR-6762-5p, hsa-miR-181b-2-3p, hsa-miR-1343-3p, hsa-miR-512-5p, hsa-miR-6737-3p, hsa-miR-4733-5p, hsa-miR-193a-3p, hsa-miR-548ak, hsa-miR-9500, hsa-miR-542-3p, hsa-miR-653-3p, hsa-miR-508-3p, hsa-miR-577, hsa-miR-5088-3p, hsa-miR-1260a, hsa-miR-6754-3p, hsa-miR-1251-5p, hsa-miR-4441, hsa-miR-6859-3p, hsa-miR-7111-3p, hsa-miR-4510, hsa-miR-371b-3p, hsa-miR-8082,
hsa-miR-331-3p, hsa-miR-4668-3p, hsa-miR-409-3p, hsa-miR-6508-5p, hsa-miR-1266-5p, hsa-miR-675-3p, hsa-miR-1200, hsa-miR-2277-3p, hsa-miR-1304-3p, hsa-miR-4424, hsa-miR-663a, hsa-miR-4708-5p, hsa-miR-548l, hsa-miR-34a-5p, hsa-miR-552-3p, hsa-miR-5196-5p, hsa-miR-4488, hsa-miR-6715b-5p, hsa-miR-4719, hsa-miR-5001-5p, hsa-miR-5706, hsa-miR-3977, hsa-miR-302b-5p, hsa-miR-4443, hsa-miR-1305,
hsa-miR-125a-3p, hsa-miR-4693-5p, hsa-miR-5579-3p, hsa-miR-1909-5p, hsa-miR-3189-5p, hsa-miR-6509-3p, hsa-miR-4436a, hsa-miR-3921, hsa-miR-7702, hsa-miR-6736-3p, hsa-miR-183-5p, hsa-miR-4777-3p, hsa-miR-8055, hsa-miR-600, hsa-miR-1298-5p, hsa-miR-3692-3p, hsa-miR-769-5p, hsa-miR-552-5p, hsa-miR-1281, hsa-miR-3125, hsa-miR-7151-3p, hsa-miR-26a-5p, hsa-miR-4773, hsa-miR-483-3p, hsa-miR-3924,
hsa-miR-4707-5p, hsa-miR-4498, hsa-miR-625-5p, hsa-miR-514b-5p, hsa-miR-4735-5p, hsa-miR-5192, hsa-miR-6794-3p, hsa-miR-30d-5p, hsa-miR-324-5p, hsa-miR-200b-3p, hsa-miR-6883-5p, hsa-miR-6797-3p, hsa-miR-4646-5p, hsa-miR-6783-5p, hsa-miR-200a-3p, hsa-miR-126-5p, hsa-miR-569, hsa-miR-136-3p, hsa-miR-208b-5p, hsa-miR-4653-5p, hsa-miR-3605-3p, hsa-miR-548n, hsa-miR-371a-5p, hsa-miR-1184, hsa-miR-1249-3p,
hsa-miR-542-5p, hsa-miR-1224-3p, hsa-miR-7155-5p, hsa-miR-6074, hsa-miR-6733-3p, hsa-miR-8073, hsa-miR-4276, hsa-miR-4714-5p, hsa-miR-6826-3p, hsa-miR-888-5p, hsa-miR-6816-5p, hsa-miR-891b, hsa-miR-4669, hsa-miR-1248, hsa-miR-6867-3p, hsa-miR-6786-3p, hsa-miR-3187-5p, hsa-miR-6828-3p, hsa-miR-1180-3p, hsa-miR-20a-5p, hsa-miR-4703-3p, hsa-miR-3157-3p, hsa-miR-877-5p, hsa-miR-6751-5p, hsa-miR-4475,
hsa-miR-1227-5p, hsa-miR-2467-3p, hsa-miR-301a-5p, hsa-miR-6852-5p, hsa-miR-5585-5p, hsa-miR-500a-3p, hsa-miR-6757-3p, hsa-miR-203b-5p, hsa-miR-5692c, hsa-miR-489-3p, hsa-miR-4804-5p, hsa-miR-5007-3p, hsa-miR-3117-5p, hsa-miR-744-3p, hsa-miR-4460, hsa-miR-6785-5p, hsa-miR-3116, hsa-miR-548t-5p, hsa-miR-6503-5p, hsa-miR-4491, hsa-miR-6816-3p, hsa-miR-4428, hsa-let-7i-5p, hsa-miR-7843-5p, hsa-miR-580-5p,
hsa-miR-1587, hsa-miR-6130, hsa-miR-7852-3p, hsa-miR-24-3p, hsa-miR-770-5p, hsa-miR-3121-3p, hsa-miR-154-5p, hsa-miR-5100, hsa-miR-5581-3p, hsa-miR-503-3p, hsa-miR-6818-5p, hsa-miR-324-3p, hsa-miR-4748, hsa-miR-5589-5p, hsa-miR-3129-5p, hsa-miR-3155a, hsa-miR-7703, hsa-miR-6883-3p, hsa-miR-4430, hsa-miR-4755-3p, hsa-miR-6824-3p, hsa-miR-3149, hsa-miR-4721, hsa-miR-4707-3p, hsa-miR-629-5p,
hsa-miR-3911, hsa-miR-646, hsa-miR-129-2-3p, hsa-miR-181d-5p, hsa-miR-100-5p, hsa-miR-3646, hsa-miR-196b-5p, hsa-miR-630, hsa-miR-4505, hsa-miR-188-3p, hsa-miR-197-3p, hsa-miR-936, hsa-miR-372-5p, hsa-let-7b-3p, hsa-miR-429, hsa-miR-4801, hsa-miR-1268b, hsa-miR-378j, hsa-miR-5010-5p, hsa-miR-26a-2-3p, hsa-miR-6827-3p, hsa-miR-20b-5p, hsa-miR-6807-5p, hsa-miR-378e, hsa-miR-6756-3p,
hsa-miR-6807-3p, hsa-miR-636, hsa-miR-544b, hsa-miR-4679, hsa-miR-30c-1-3p, hsa-miR-4520-3p, hsa-miR-6726-3p, hsa-miR-153-5p, hsa-miR-4672, hsa-miR-4645-3p, hsa-miR-30c-2-3p, hsa-miR-3191-5p, hsa-miR-4482-5p, hsa-miR-122-5p, hsa-miR-885-5p, hsa-miR-640, hsa-miR-4496, hsa-miR-6078, hsa-miR-24-2-5p, hsa-miR-4534, hsa-miR-509-3p, hsa-miR-7107-3p, hsa-miR-5685, hsa-miR-6817-5p, hsa-miR-6804-5p,
hsa-miR-6828-5p, hsa-miR-661, hsa-miR-548am-5p, hsa-miR-6516-5p, hsa-miR-6126, hsa-miR-4648, hsa-miR-4772-3p, hsa-miR-4790-5p, hsa-miR-1245b-3p, hsa-miR-4796-3p, hsa-miR-7111-5p, hsa-miR-4726-3p, hsa-miR-4463, hsa-miR-652-3p, hsa-miR-4446-5p, hsa-miR-1277-3p, hsa-miR-6893-5p, hsa-miR-4661-3p, hsa-miR-6752-5p, hsa-miR-99a-3p, hsa-miR-516a-5p, hsa-miR-141-5p, hsa-miR-3120-3p, hsa-miR-548x-3p, hsa-miR-6803-5p,
hsa-miR-138-2-3p, hsa-miR-548c-5p, hsa-miR-518c-3p, hsa-miR-363-3p, hsa-miR-4314, hsa-miR-133b, hsa-miR-6860, hsa-miR-548ay-5p, hsa-miR-433-3p, hsa-miR-548o-5p, hsa-miR-4701-3p, hsa-miR-93-3p, hsa-miR-365a-5p, hsa-miR-628-3p, hsa-miR-3065-5p, hsa-miR-222-3p, hsa-miR-3192-3p, hsa-miR-7156-3p, hsa-miR-205-5p, hsa-miR-4652-3p, hsa-miR-218-5p, hsa-miR-766-3p, hsa-miR-4278, hsa-miR-339-3p, hsa-miR-3148,
hsa-miR-651-3p, hsa-miR-6845-3p, hsa-miR-4647, hsa-miR-555, hsa-miR-6514-3p, hsa-miR-6782-5p, hsa-miR-520a-5p, hsa-miR-3936, hsa-miR-3671, hsa-miR-5011-3p, hsa-miR-6740-5p, hsa-miR-4692, hsa-miR-1246, hsa-miR-1256, hsa-miR-449a, hsa-miR-6508-3p, hsa-miR-6856-5p, hsa-miR-218-1-3p, hsa-miR-658, hsa-miR-7847-3p, hsa-miR-548j-5p, hsa-let-7c-3p, hsa-miR-548aq-3p, hsa-miR-5007-5p, hsa-miR-4507,
hsa-miR-6842-3p, hsa-miR-576-3p, hsa-miR-4782-5p, hsa-miR-6769a-5p, hsa-miR-5682, hsa-miR-27b-5p, hsa-miR-3190-5p, hsa-miR-6798-5p, hsa-miR-4438, hsa-miR-8084, hsa-miR-1252-3p, hsa-miR-5001-3p, hsa-miR-6507-5p, hsa-miR-485-5p, hsa-miR-618, hsa-miR-5087, hsa-miR-4526, hsa-miR-3613-3p, hsa-miR-3935, hsa-miR-5197-3p, hsa-miR-3169, hsa-miR-6780a-5p, hsa-miR-1469, hsa-miR-660-3p, hsa-miR-191-5p,
hsa-miR-96-3p, hsa-miR-4537, hsa-miR-4758-3p, hsa-miR-1229-3p, hsa-miR-6810-5p, hsa-miR-3173-3p, hsa-miR-4793-3p, hsa-miR-3680-5p, hsa-miR-1287-3p, hsa-miR-8064, hsa-miR-4666b, hsa-miR-4265, hsa-miR-939-3p, hsa-miR-526b-3p, hsa-miR-6823-3p, hsa-miR-5572, hsa-miR-6502-3p, hsa-miR-4718, hsa-miR-548j-3p, hsa-miR-4774-5p, hsa-miR-200c-5p, hsa-miR-4267, hsa-miR-4671-3p, hsa-miR-4270, hsa-miR-5047,
hsa-miR-382-5p, hsa-miR-940, hsa-miR-6764-3p, hsa-miR-1199-3p, hsa-miR-147a, hsa-miR-2278, hsa-miR-3609, hsa-miR-339-5p, hsa-miR-148b-5p, hsa-let-7a-2-3p, hsa-miR-331-5p, hsa-miR-6850-3p, hsa-miR-548z, hsa-miR-3065-3p, hsa-miR-3194-3p, hsa-miR-219b-5p, hsa-miR-8074, hsa-miR-103a-2-5p, hsa-miR-106a-5p, hsa-miR-1270, hsa-miR-3919, hsa-miR-5692a, hsa-miR-627-3p, hsa-miR-4784, hsa-miR-922,
hsa-miR-6874-3p, hsa-miR-6851-5p, hsa-miR-6086, hsa-miR-2113, hsa-miR-361-3p, hsa-miR-3180-5p, hsa-miR-4694-3p, hsa-miR-4684-5p, hsa-miR-10a-5p, hsa-miR-4524b-5p, hsa-miR-539-5p, hsa-miR-342-3p, hsa-miR-4426, hsa-miR-6717-5p, hsa-miR-34b-5p, hsa-miR-1233-3p, hsa-miR-639, hsa-miR-3612, hsa-miR-4489, hsa-miR-3927-5p, hsa-miR-651-5p, hsa-let-7d-5p, hsa-miR-5000-5p, hsa-miR-5684, hsa-miR-6833-5p,
hsa-miR-425-5p, hsa-miR-130a-5p, hsa-miR-664b-3p, hsa-miR-6865-3p, hsa-miR-718, hsa-miR-4272, hsa-miR-6839-5p, hsa-miR-3661, hsa-miR-510-5p, hsa-miR-200c-3p, hsa-miR-4329, hsa-miR-495-3p, hsa-miR-1250-3p, hsa-miR-6831-3p, hsa-miR-6739-5p, hsa-miR-6871-3p, hsa-miR-374c-3p, hsa-miR-1298-3p, hsa-let-7f-5p, hsa-miR-7150, hsa-miR-33b-5p, hsa-miR-329-5p, hsa-miR-6794-5p, hsa-miR-4717-5p, hsa-miR-6868-5p,
hsa-miR-29a-5p, hsa-miR-3165, hsa-miR-6757-5p, hsa-miR-7109-3p, hsa-miR-4786-3p, hsa-miR-924, hsa-miR-4328, hsa-miR-3199, hsa-miR-6132, hsa-miR-6780a-3p, hsa-miR-1288-5p, hsa-miR-520h, hsa-miR-4687-5p, hsa-miR-3159, hsa-miR-4437, hsa-miR-301b-3p, hsa-miR-541-3p, hsa-miR-98-3p, hsa-miR-4691-5p, hsa-miR-6509-5p, hsa-miR-2110, hsa-let-7g-3p, hsa-miR-142-3p, hsa-miR-3156-3p, hsa-miR-4423-5p,
hsa-miR-6887-3p, hsa-miR-4517, hsa-miR-4506, hsa-miR-4664-5p, hsa-miR-6833-3p, hsa-miR-4708-3p, hsa-miR-548ay-3p, hsa-miR-520f-5p, hsa-miR-7161-5p, hsa-miR-342-5p, hsa-miR-665, hsa-miR-4294, hsa-miR-3127-3p, hsa-miR-6793-3p, hsa-miR-4287, hsa-miR-4697-3p, hsa-miR-1913, hsa-miR-921, hsa-miR-6071, hsa-miR-6885-5p, hsa-miR-513a-3p, hsa-miR-99a-5p, hsa-miR-3689e, hsa-miR-4677-5p, hsa-miR-16-5p,
hsa-miR-3134, hsa-miR-6082, hsa-miR-424-5p, hsa-miR-4751, hsa-miR-6749-5p, hsa-miR-512-3p, hsa-miR-200b-5p, hsa-miR-5002-3p, hsa-miR-4802-5p, hsa-miR-889-5p, hsa-miR-2052, hsa-miR-548i, hsa-miR-4266, hsa-miR-567, hsa-miR-4716-5p, hsa-miR-122b-3p, hsa-miR-1225-3p, hsa-miR-519e-3p, hsa-miR-4745-3p, hsa-miR-599, hsa-miR-129-5p, hsa-let-7f-1-3p, hsa-miR-106a-3p, hsa-miR-641, hsa-miR-4503,
hsa-miR-4678, hsa-miR-4657, hsa-miR-1301-3p, hsa-miR-4477a, hsa-miR-6073, hsa-miR-4691-3p, hsa-miR-708-3p, hsa-miR-3144-3p, hsa-miR-6735-3p, hsa-miR-498-5p, hsa-miR-4706, hsa-miR-767-3p, hsa-miR-548g-5p, hsa-miR-875-5p, hsa-miR-6858-5p, hsa-miR-5195-5p, hsa-miR-4275, hsa-miR-4687-3p, hsa-miR-3119, hsa-miR-4654, hsa-miR-1304-5p, hsa-miR-330-5p, hsa-miR-591, hsa-miR-619-5p, hsa-miR-767-5p,
hsa-miR-34b-3p, hsa-miR-585-5p, hsa-miR-6729-5p, hsa-miR-3925-5p, hsa-miR-410-5p, hsa-miR-4766-5p, hsa-miR-365b-5p, hsa-miR-6811-3p, hsa-miR-127-5p, hsa-miR-96-5p, hsa-miR-3685, hsa-miR-4666a-5p, hsa-miR-4418, hsa-miR-576-5p, hsa-miR-6079, hsa-miR-450b-3p, hsa-miR-3922-5p, hsa-miR-593-5p, hsa-miR-548f-3p, hsa-miR-526a-5p, hsa-miR-543, hsa-miR-212-3p, hsa-miR-301b-5p, hsa-miR-6893-3p, hsa-miR-6854-5p,
hsa-miR-3942-5p, hsa-miR-323b-5p, hsa-miR-5190, hsa-miR-145-3p, hsa-miR-3613-5p, hsa-miR-6792-3p, hsa-miR-1205, hsa-miR-4472, hsa-miR-486-3p, hsa-miR-509-5p, hsa-miR-518e-5p, hsa-miR-7849-3p, hsa-miR-570-3p, hsa-miR-3158-5p, hsa-miR-7158-3p, hsa-miR-379-5p, hsa-miR-8063, hsa-miR-490-3p, hsa-miR-3664-3p, hsa-miR-4433a-3p, hsa-miR-4685-3p, hsa-miR-615-5p, hsa-miR-452-3p, hsa-miR-25-5p, hsa-miR-663b,
hsa-miR-5009-5p, hsa-miR-130b-3p, hsa-miR-361-5p, hsa-miR-2682-3p, hsa-miR-4271, hsa-miR-548at-3p, hsa-miR-5004-5p, hsa-miR-4274, hsa-miR-3940-5p, hsa-miR-3074-3p, hsa-miR-4677-3p, hsa-miR-374b-5p, hsa-miR-134-5p, hsa-miR-29b-2-5p, hsa-miR-186-3p, hsa-miR-6815-5p, hsa-miR-6770-5p, hsa-miR-499a-5p, hsa-miR-203a-5p, hsa-miR-590-3p, hsa-miR-4529-5p, hsa-miR-379-3p, hsa-miR-3663-3p, hsa-miR-4689, hsa-miR-501-3p,
hsa-miR-3619-5p, hsa-miR-1237-5p, hsa-miR-3912-5p, hsa-miR-3127-5p, hsa-miR-5089-5p, hsa-miR-6864-5p, hsa-miR-605-3p, hsa-miR-802, hsa-miR-6889-3p, hsa-miR-513c-5p, hsa-miR-670-3p, hsa-miR-1-3p, hsa-miR-151a-3p, hsa-miR-4659b-3p, hsa-miR-216b-5p, hsa-miR-548g-3p, hsa-miR-205-3p, hsa-miR-564, hsa-miR-148a-3p, hsa-miR-34c-5p, hsa-miR-4447, hsa-miR-1197, hsa-miR-6804-3p, hsa-miR-197-5p, hsa-miR-3194-5p,
hsa-miR-329-3p, hsa-miR-4298, hsa-miR-4511, hsa-miR-6085, hsa-miR-660-5p, hsa-miR-6787-3p, hsa-miR-6730-5p, hsa-miR-139-5p, hsa-miR-6727-3p, hsa-miR-4495, hsa-miR-485-3p, hsa-miR-8052, hsa-miR-1283, hsa-miR-1261, hsa-miR-3150a-3p, hsa-miR-505-3p, hsa-miR-8083, hsa-miR-608, hsa-miR-6800-3p, hsa-miR-3160-3p, hsa-miR-4747-5p, hsa-miR-6772-3p, hsa-miR-2115-3p, hsa-miR-4436b-3p, hsa-miR-7112-3p,
hsa-miR-1468-3p, hsa-miR-561-5p, hsa-miR-3136-3p, hsa-miR-21-5p, hsa-miR-195-3p, hsa-miR-764, hsa-miR-28-3p, hsa-let-7c-5p, hsa-miR-671-5p, hsa-miR-6846-3p, hsa-miR-98-5p, hsa-miR-515-5p, hsa-miR-2861, hsa-miR-6866-5p, hsa-miR-496, hsa-miR-548av-3p, hsa-miR-4761-3p, hsa-miR-378a-3p, hsa-miR-448, hsa-miR-200a-5p, hsa-miR-143-5p, hsa-miR-548h-3p, hsa-miR-4318, hsa-miR-365a-3p, hsa-miR-6513-3p,
hsa-miR-338-5p, hsa-miR-5009-3p, hsa-miR-483-5p, hsa-miR-23b-3p, hsa-miR-559, hsa-miR-4728-5p, hsa-miR-4720-5p, hsa-miR-5681a, hsa-miR-146a-3p, hsa-miR-5586-3p, hsa-miR-1238-5p, hsa-miR-758-5p, hsa-miR-4302, hsa-miR-140-5p, hsa-miR-5587-5p, hsa-miR-3620-5p, hsa-miR-6791-5p, hsa-miR-4667-5p, hsa-miR-378f, hsa-miR-761, hsa-miR-4277, hsa-miR-648, hsa-miR-6069, hsa-miR-1244, hsa-miR-7850-5p,
hsa-miR-1262, hsa-miR-204-3p, hsa-miR-5690, hsa-miR-374c-5p, hsa-miR-1343-5p, hsa-miR-6075, hsa-miR-7977, hsa-miR-527, hsa-miR-1321, hsa-miR-4432, hsa-miR-548bb-3p, hsa-miR-548m, hsa-miR-1275, hsa-miR-598-5p, hsa-miR-4317, hsa-miR-1-5p, hsa-miR-6858-3p, hsa-miR-520a-3p, hsa-miR-6783-3p, hsa-miR-5697, hsa-miR-891a-3p, hsa-miR-383-3p, hsa-miR-377-3p, hsa-miR-6822-5p, hsa-miR-1267,
hsa-miR-6775-3p, hsa-miR-645, hsa-miR-1909-3p, hsa-miR-3614-3p, hsa-miR-135a-3p, hsa-miR-6733-5p, hsa-miR-3674, hsa-miR-4268, hsa-miR-6786-5p, hsa-miR-101-5p, hsa-miR-6728-3p, hsa-let-7a-5p, hsa-miR-647, hsa-miR-4797-5p, hsa-miR-6793-5p, hsa-miR-6796-3p, hsa-miR-942-3p, hsa-miR-4297, hsa-miR-5580-3p, hsa-miR-548ag, hsa-miR-4516, hsa-miR-3689c, hsa-miR-301a-3p, hsa-miR-8485, hsa-miR-383-5p,
hsa-miR-431-5p, hsa-miR-7152-5p, hsa-miR-29a-3p, hsa-miR-15b-5p, hsa-miR-17-3p, hsa-miR-3672, hsa-miR-5187-5p, hsa-miR-4509, hsa-miR-593-3p, hsa-miR-1288-3p, hsa-miR-19b-1-5p, hsa-miR-133a-3p, hsa-miR-548as-5p, hsa-miR-1272, hsa-miR-1276, hsa-miR-184, hsa-miR-4777-5p, hsa-miR-19a-5p, hsa-miR-944, hsa-miR-6785-3p, hsa-miR-1296-5p, hsa-miR-135b-3p, hsa-miR-4646-3p, hsa-miR-4316, hsa-miR-8057,
hsa-miR-6499-3p, hsa-miR-190a-5p, hsa-miR-518f-5p, hsa-miR-130a-3p, hsa-miR-6747-5p, hsa-miR-519a-3p, hsa-miR-4758-5p, hsa-miR-5006-5p, hsa-miR-6895-3p, hsa-miR-6131, hsa-miR-584-5p, hsa-miR-6730-3p, hsa-miR-1293, hsa-miR-203b-3p, hsa-miR-6847-3p, hsa-miR-107, hsa-miR-193b-3p, hsa-miR-6895-5p, hsa-miR-4473, hsa-miR-5011-5p, hsa-miR-4741, hsa-miR-6878-5p, hsa-miR-4659b-5p, hsa-miR-644a, hsa-miR-3978,
hsa-miR-1291, hsa-miR-5699-5p, hsa-miR-95-3p, hsa-miR-155-3p, hsa-miR-6894-5p, hsa-miR-1225-5p, hsa-miR-1292-3p, hsa-miR-302e, hsa-miR-3938, hsa-miR-3132, hsa-miR-3664-5p, hsa-miR-146b-5p, hsa-miR-6789-5p, hsa-miR-4320, hsa-miR-506-3p, hsa-miR-1202, hsa-miR-6881-3p, hsa-miR-4281, hsa-miR-4635, hsa-miR-4436b-5p, hsa-miR-5193, hsa-miR-8076, hsa-miR-550b-3p, hsa-miR-411-5p, hsa-miR-5702,
hsa-miR-4695-3p, hsa-miR-4791, hsa-miR-1251-3p, hsa-miR-5681b, hsa-miR-214-3p, hsa-miR-2682-5p, hsa-miR-650, hsa-miR-573, hsa-miR-6784-3p, hsa-miR-1255b-5p, hsa-miR-34c-3p, hsa-miR-302f, hsa-miR-3200-5p, hsa-miR-551b-5p, hsa-miR-5089-3p, hsa-miR-4683, hsa-miR-223-3p, hsa-miR-370-3p, hsa-miR-3616-3p, hsa-miR-6792-5p, hsa-miR-299-3p, hsa-miR-766-5p, hsa-miR-6859-5p, hsa-miR-3168, hsa-miR-668-5p,
hsa-miR-4458, hsa-miR-1207-5p, hsa-miR-7706, hsa-miR-548k, hsa-miR-556-3p, hsa-miR-1278, hsa-miR-5194, hsa-miR-320a-3p, hsa-miR-4680-3p, hsa-miR-10b-3p, hsa-miR-4789-5p, hsa-miR-624-5p, hsa-miR-3928-3p, hsa-miR-4790-3p, hsa-miR-9-3p, hsa-miR-4770, hsa-miR-4720-3p, hsa-miR-649, hsa-miR-4310, hsa-miR-93-5p, hsa-miR-4765, hsa-miR-548ao-5p, hsa-miR-8066, hsa-miR-8062, hsa-miR-603,
hsa-miR-4668-5p, hsa-miR-664b-5p, hsa-miR-7-5p, hsa-miR-3184-3p, hsa-miR-6875-5p, hsa-miR-548az-5p, hsa-miR-373-5p, hsa-miR-21-3p, hsa-miR-875-3p, hsa-miR-4293, hsa-miR-1271-5p, hsa-miR-892a, hsa-miR-2115-5p, hsa-miR-6777-3p, hsa-miR-3689a-3p, hsa-miR-586, hsa-miR-3137, hsa-miR-6753-5p, hsa-miR-7108-5p, hsa-miR-605-5p, hsa-miR-423-3p, hsa-miR-3135a, hsa-miR-548e-3p, hsa-miR-938, hsa-miR-150-3p,
hsa-miR-4639-5p, hsa-miR-6090, hsa-miR-6819-5p, hsa-miR-302a-3p, hsa-miR-1199-5p, hsa-miR-6759-3p, hsa-miR-6873-3p, hsa-miR-6820-3p, hsa-miR-4676-5p, hsa-miR-326, hsa-miR-106b-3p, hsa-miR-7848-3p, hsa-miR-2117, hsa-miR-4450, hsa-miR-5695, hsa-miR-423-5p, hsa-miR-4300, hsa-miR-887-5p, hsa-miR-365b-3p, hsa-miR-193b-5p, hsa-miR-6777-5p, hsa-miR-27b-3p, hsa-miR-4645-5p, hsa-miR-422a, hsa-miR-6736-5p,
hsa-miR-548b-5p, hsa-miR-219a-2-3p, hsa-miR-4746-3p, hsa-miR-4650-3p, hsa-miR-4433b-5p, hsa-miR-519b-5p, hsa-miR-4279, hsa-miR-3934-3p, hsa-miR-3614-5p, hsa-miR-3133, hsa-miR-4453, hsa-miR-548ah-5p, hsa-miR-6076, hsa-miR-2276-3p, hsa-miR-4638-5p, hsa-miR-548am-3p, hsa-miR-6083, hsa-miR-6748-5p, hsa-miR-4536-5p, hsa-miR-548y, hsa-miR-3139, hsa-miR-596, hsa-miR-6847-5p, hsa-miR-3929, hsa-miR-216b-3p,
hsa-miR-6830-3p, hsa-miR-208a-3p, hsa-miR-3915, hsa-miR-676-5p, hsa-miR-4650-5p

microRNA set: MicroRNAs in cancer
